Disease: Intellectual Developmental Disorder with Autism and Macrocephaly
Species: Homo sapiens
Database: Rat Genome Database disease ontology annotations
Description: Characterized by impaired intellectual development, a highly penetrant autism spectrum phenotype, and macrocephaly. Caused by heterozygous mutation in the CHD8 gene on chromosome 14q11.
Identifier: DOID:9000443
Synonyms: AUTS18; CHD8-RELATED CONDITION; IDDAM
Parent terms: is a intellectual disability; is a autistic disorder; is a Macrocephaly
Evidence codes: IAGP association of genotype and phenotype

Genes annotated directly (2):
- MICOS13 (mitochondrial contact site and cristae organizing system subunit 13): IAGP from ClinVar PMID:25741868
- CHD8 (chromodomain helicase DNA binding protein 8): IAGP from ClinVar; IAGP from OMIM; IAGP from ClinVar PMID:18414213; 12 more
